Organism: Schizosaccharomyces pombe
Source: PomBase single-locus phenotype annotations

Genes whose perturbation gives this phenotype (1):
- sod2 (manganese superoxide dismutase): sod2delta (deletion, cell growth assay) PMID:11350071

Phenotype: sensitive to plumbagin
A phenotype observed in the vegetative growth phase of the life cycle in which cells show increased sensitivity to plumbagin. Cells stop growing (and may die) at a concentration of plumbagin that allows wild type cells to grow.
Identifier: FYPO:0003116
Synonyms: hypersensitive to plumbagin; sensitive to plumbagin during vegetative growth
Parent terms: is a increased sensitivity to chemical during vegetative growth
